Organism: Rattus norvegicus
Source: Gene Ontology annotations
Aspect: biological process
Evidence codes: IDA direct assay

Genes annotated directly (1):
- Aldh3a2 (aldehyde dehydrogenase 3 family, member A2): involved in, IDA PMID:1453005

Further genes annotated to more specific terms (4):
Kdm3a, Esd, Adh5, Adh4

GO term: formaldehyde metabolic process
The chemical reactions and pathways involving formaldehyde (methanal, H2C=O), a colorless liquid or gas with a pungent odor, commonly used as a fixative or an antibacterial agent.
Identifier: GO:0046292
Synonyms: formaldehyde metabolism; methanal metabolic process; methanal metabolism
Parent terms: is a aldehyde metabolic process; is a small molecule metabolic process
Child terms with annotated genes: formaldehyde biosynthetic process (1); formaldehyde catabolic process (3)
